GO term: regulation of endocytosis
Species: Candida parapsilosis CDC317
Database: Gene Ontology annotations
Description: Any process that modulates the frequency, rate or extent of endocytosis.
Identifier: GO:0030100
Parent terms: is a regulation of transport; is a regulation of cellular component organization
Regulates: regulates endocytosis
Aspect: biological process
Evidence codes: IEA electronic annotation

Genes annotated directly (1):
- CDC24 (Rho family guanine nucleotide exchange factor): acts upstream of or within, IEA
